Disease: parathyroid carcinoma
Species: Xenopus tropicalis
Database: Alliance of Genome Resources disease annotations
Description: An endocrine gland cancer located in the parathyroid glands located in the neck.
Identifier: DOID:1540
Synonyms: carcinoma of parathyroid gland; malignant neoplasm of parathyroid gland; malignant neoplasm of the parathyroid; malignant tumor of parathyroid gland; neoplasm of parathyroid gland; parathyroid carcinomas
Parent terms: is a carcinoma; is a Parathyroid Cancer
Evidence codes: IEA electronic annotation

Associated genes (1):
- cdc73 (cell division cycle 73): implicated via orthology, IEA based on CDC73 (Hsa) | marker via orthology, IEA based on CDC73 (Hsa)
